Structure: forelimb digit 2 metacarpal
Species: Mus musculus
Database: Alliance of Genome Resources curated wild-type expression
Identifier: EMAPA:19114
Parent terms: is a metacarpal bone; part of forelimb digit 2
Aspect: anatomical structure

Genes expressed here (14):
- Wwp2 (WW domain containing E3 ubiquitin protein ligase 2): (TS23, RNA in situ) PMID:21267068
- Spmip6 (sperm microtubule inner protein 6): (TS23, RNA in situ) PMID:21267068
- Tcam1 (testicular cell adhesion molecule 1): (TS23, RNA in situ) PMID:21267068
- Mn1 (Mn1 proto-oncogene, transcriptional regulator): (TS23, RNA in situ) PMID:21267068
- Loxl3 (lysyl oxidase-like 3): (TS23, RNA in situ) PMID:21267068
- Cthrc1 (collagen triple helix repeat containing 1): (TS23, RNA in situ) PMID:21267068
- Slc38a6 (solute carrier family 38, member 6): (TS23, RNA in situ) PMID:21267068
- Stard3nl (STARD3 N-terminal like): (TS23, RNA in situ) PMID:21267068
- Jun (Jun proto-oncogene, AP-1 transcription factor subunit): (TS23, RNA in situ) PMID:21267068
- Fgfrl1 (fibroblast growth factor receptor-like 1): (TS23, RNA in situ) PMID:21267068
- Tmem50b (transmembrane protein 50B): (TS23, RNA in situ) PMID:21267068
- Cytl1 (cytokine-like 1): (TS23, RNA in situ) PMID:21267068
- Tmc5 (transmembrane channel-like gene family 5): (TS23, RNA in situ) PMID:21267068
- Cenps (centromere protein S): (TS23, RNA in situ) PMID:21267068
